Factor: Kdm6b (KDM1 lysine (K)-specific demethylase 6B)
Species: Mus musculus
Database: ChIP-Atlas target genes
Method: ChIP-seq peaks within 1 kb of the transcription start site, averaged over public experiments; at most 1,000 genes are listed

Genes ranked by mean peak score (1000):
Tmx4, Rita1, Ddx54, Mlst8, Chaf1b, Phrf1, Slc38a10, Pip5k1c, Nolc1, Asmt, Brat1, Ptcd3, Polr1a, Plrg1, Fzr1, Snupn, Zdhhc20, Nabp1, Dhdds, Tmub2, Nup107, Dhcr7, Sspn, Asb1, Slc19a2,
Zbtb37, Med24, Golph3l, Nmt1, Skic8, Fus, Atp7b, Alg11, Crebzf, Yars1, S100pbp, Inpp5k, Bsdc1, Prrg2, Nosip, Eloa, Arhgap19, Fancl, Hjurp, A730008H23Rik, Calcoco1, Tcp11l2, Ndufv3, Creb3l2, Gm5165,
Rab3gap1, Tbc1d23, Xpc, Lsm3, Slc8b1, Thg1l, Scfd1, Tpp1, Tnfaip8, Cdk5rap3, Tbc1d14, Flcn, Ctr9, Fdps, Riok2, Actr6, Uqcrh, Lrrc41, Pot1b, Cmc2, Cenpn, Rgs2, Rrm1, Oasl1, Abhd17a,
Cenpu, Ncapg, Stk32c, Lrrc27, Pcnx4, Pdhx, Apip, Alg14, Zfp955b, Copg1, Mtrf1, Nsun6, Pex10, Ube4a, AU022252, Coa7, Tpst2, Dnpep, 9430038I01Rik, Inpp5f, Gcdh, Eif4ebp2, Chmp5, Bag1, Cdc34,
Xrcc5, Gxylt1, Pip4k2b, Ctnnbl1, Dars1, Psmc6, Fam227a, Cby1, Gm51425, Mterf2, Bsg, Adss, Map2k1, Cln8, Mrps17, Gins4, Gale, Cep85, Slc38a7, Ap3d1, Wdr20, Tmem126b, Pole3, 4933430I17Rik, Acp2,
Mfn2, Dnm1l, Arhgap29, Atg101, Tet2, Lipe, Ngdn, Mrtfa, Map2k4, Marchf2, Smarcal1, Mterf1a, Angel1, Rpl3, Trappc9, Mrps14, Ints4, Birc5, Kptn, Psma2, Mrpl32, Mrpl48, Egf, Napepld, Cdc42se2,
Hip1, Mien1, Dhrs7b, Thnsl1, Enkur, Yju2, Ghdc, Pold1, Ccdc174, Spout1, Os9, Zfp97, Copg2, Krr1, Bet1, Ebag9, Dctpp1, Nudt2, Kif24, Exosc5, Bckdha, Cep72, Abcf3, Ripk2, Rapgef6,
Zfp955a, Saraf, Ppie, Fis1, Med27, Gpr155, Otud6b, Aptx, Slc1a4, Pigyl, Pop7, Fam53c, Smu1, Uros, Bccip, Msh3, Dhfr, Ppil2, Blvrb, Akip1, Psmd12, E4f1, 1700030J22Rik, Aars2, Usp36,
Nelfcd, Mad2l1bp, Prdx3, Dcaf4, Zfpm1, Cop1, BC005537, Etfrf1, Dnai7, Prc1, Vmac, Ndufa11, Sap30bp, Rpp14, Recql5, Htd2, Slbp, Taf13, Ccp110, Ankzf1, Psma1, Fbxo46, Chid1, Add1, Stat2,
Tvp23b, Bbs2, Tubgcp6, Eif2b2, Tbce, Nme1, Gatb, Canx, Xylt2, Commd1, Vps26a, Mib2, Cmtm6, Abcb8, Pik3r3, Kdm8, Cirbp, Lims1, Cry2, Ccdc9, Pcmtd2, Gm6712, Fan1, Yme1l1, Pcnt,
Mastl, Kdm4a, Slc3a2, Pdcl, Dynlt1b, Ikzf5, Acadsb, Troap, Rpl31, Ppp2r5c, Npc2, Isca2, Pdss2, Ell, Abtb1, Snapc5, Stk36, Rnf25, Kiz, Rtel1, Rrm2b, Slc38a9, Pars2, Idh1, Zfp446,
Miga2, Mvk, Mmab, Srp54c, Srp54b, Zfand2a, Tmem260, Yju2b, Magoh, Mettl17, Zfp512, Slc18a1, Atp6v1b2, Poln, Haus3, Abcf1, Gm38396, Zfp81, Scamp4, Adat3, Borcs7, Pih1d1, Aldh16a1, Ost4, Eed,
Ndufa8, Morn5, Nol11, L3mbtl2, LOC114841036, Fkbp2, Zfp51, Bcl10, Yipf1, Ntmt1, Lrpap1, Prpsap2, Dpp3, Zscan20, Churc1, Armc5, Zfp696, Toe1, Mutyh, Zmym1, Psmg1, Usp20, Sgf29, BC005624, Zfp868,
Ttll5, Erg28, Ankrd50, Specc1l, Tbck, Aimp1, Pold2, Trim21, Osbpl9, Morc3, Dpm2, Rad23b, Ppme1, D8Ertd738e, Clybl, C2cd3, Papolg, Atp6v1e1, Cyth1, Exoc3, Tbc1d32, Por, Ap3m1, Adk, Trrap,
Rpl22l1, Ergic3, 6430550D23Rik, Zfp87, Setmar, Rccd1, Myl12a, Uqcr11, Tbc1d17, Akt1s1, Usp5, Psip1, Cdca3, Vapb, Tbc1d31, Flad1, Scamp2, Kcnab2, Anxa5, 1810062G17Rik, Ss18l2, Wdr53, Fbxo45, Zfp930, Rnf34,
Tigd5, Eef1d, Raver1, Capn10, Mapre2, Rnft1, Ppib, Dclre1c, Helb, Tiprl, Nudt13, Brpf1, Mrpl27, Eme1, Copz1, Pttg1ip, Srp54a, Pigf, Cript, Mvd, Micu1, Zfp317, Mief1, Arrdc2, Aldh4a1,
Mrpl35, Mterf1b, Dgat2, Amn1, Uqcrq, Ndufb1, Cpsf2, Ttll13, Tmem14a, Rabl3, Gtf2e1, Fntb, Pot1a, Exoc7, Cox6b1, Pomt1, Gmps, Ddx47, Mnat1, Fam193a, Ddx10, Dync2i2, Prkag1, Dbt, Tonsl,
Rpp40, Rab13, Ddx59, Ostc, Ilf3, Prrc2a, Hint3, Slc25a17, Mtch1, Esd, Rtf2, Timmdc1, Zfp277, Dync1i2, Dock4, Atp10d, Zfp60, Rad51, Nol8, Mindy2, Cenpp, AB010352, Slc25a44, Pfas, Itfg2,
Actr5, Slc22a5, Rsrc2, Kntc1, Heatr1, Zfp688, Nudt8, Nub1, Psmd8, Hilpda, Tuba1a, Senp8, Myo9a, Zfp963, Srsf5, Rsu1, Rpusd1, Nfatc2ip, Chtf18, Bin3, Zscan22, Sf3b2, Naa40, Paxip1, Alkbh8,
Ndc1, L3hypdh, Klhl20, Jkamp, Idi1, Zfp346, Ugdh, Selenow, Actr1b, Lrrc28, Mageb3, Ctdspl2, Akap8l, Ncapg2, Urb1, Taf6, Nadsyn1, Cnpy4, Sf3a3, Itgb3bp, Dynlt2a2, Dynlt2a3, Efcab7, Wasf1, P3h1,
Nars2, Cdc40, Mpzl3, Prex1, Exo1, Slc29a3, Orai1, Atxn7l1, Slc25a16, Prkcsh, Odad3, Bnip1, Fancd2, Emc3, Abhd2, Mfsd8, Cpt2, Commd8, Trdmt1, Proser3, Hspb6, Pcyt2, Ptprf, C9orf72, Psmc4,
Mettl25, Lrrc8a, Ccdc59, Polr2e, Tcte3, Tst, Mpst, Lrrc57, Haus2, Shoc2, Bbip1, G3bp2, Elmo2, Acly, Tpmt, Kdm1b, Pknox1, Glce, Zgrf1, Wdr74, Smim7, Larp7, Pus10, Pofut2, Adar,
Tsga10, Zfp953, Opa1, Cbfa2t2, Bloc1s1, Zfp874b, Sugct, Rab18, Polr1b, Mplkip, Gpatch8, Cdipt, BC052040, Kif1c, Inca1, Aktip, Gk5, Txnl4a, Naa12, Ndufs5, Aacs, Sugp2, Ppil4, Pole4, Armc6,
Med18, Cyp46a1, Hsd17b7, Ephx1, Eif4b, Trip13, Brd9, Orc5, Nudt1, Mthfsl, Ttc16, Tbrg4, Sars2, Ptrh1, Mrps12, C87436, Xrcc6, Desi1, Cfdp1, Abhd18, Ercc2, Cfap410, Tmem87b, Nphp3, Get4,
Mdh1b, Fastkd2, Zfp763, Aph1c, Pef1, Prpf40b, Ahi1, Aasdh, Ubr4, Slc17a5, Taf1a, Pisd, Gatd3a, Cdk7, Cenatac, Ttf2, Tmed4, Spcs3, Mrpl24, Alg8, Abhd11, Yif1a, Tm9sf4, Pnkd, Gtf2f1,
Rab11b, Cwf19l1, Abhd16a, Klhdc10, Mmd, Ing4, Dcps, Timm10b, Katnb1, Arfip2, Rundc1, Ptges3l, Pcnp, Ogfod3, Hexd, Dhx36, Utp23, Psmb6, Mphosph6, Ermardl1, Stk11ip, Spring1, Rnft2, Ctnnbip1, Srek1ip1,
Mthfs, Lsg1, Cwc27, Coa3, Cntd1, Tnfsf10, Kif15, 1110059G10Rik, Pcna, Galnt10, Tmem39a, Gosr1, Dhx9, Zfp952, Aplf, Cox19, Smc3, Polr1e, Mpdu1, Slc12a4, Pcca, Kpna3, Ufsp2, Paip2, N4bp2l2,
Cfap96, Pts, Metap1d, Zfp457, Spsb1, Commd2, Avl9, Dnajb9, Ddx56, Ascc3, Stom, Hibch, Mettl22, Setd3, Ccnk, Zc3h13, Babam1, Ascc1, Anapc16, Vamp3, Gmcl1, Lars2, Cox7a2l, Rbis, Atg14,
Tuba1b, Zfp180, Pkd1, Ndufb6, Tpt1, Narf, Med23, Uchl3, Rfc2, Gnb2, Cwc25, Nipsnap3b, Cuta, Zc3hc1, Rbx1, Rbfa, Mpc2, Dcaf6, Sumf2, Sel1l, Nphp4, Itsn1, Cryzl1, Pex19, Bcas3,
A130010J15Rik, Jmjd7, Focad, Nelfa, Gtf2h3, Eif2b1, Rnaseh1, Polr2d, Katna1, Clp1, Ap5s1, Vps13a, Nsun4, Eif3h, Rlf, Bub1b, Spty2d1, Med4, Gle1, Tmem123, Hmbs, Golga3, Eif3b, Mettl18, BC055324,
Atg4d, Timm22, Raly, Dph6, Wdr36, Tmem208, Rcl1, Rabgef1, Fbxl9, Cstf2t, Ndufv1, Rpl27a, Qtrt2, Dhx8, Ccdc191, Rbm4b, Zfp943, Zfp942, Tmem209, Ssmem1, Ppp1r12b, Zscan26, Mtrf1l, Taf1c, Zfp960,
Pdk1, Def8, Cct2, Matcap1, Slc25a19, Mtch2, Mrpl42, Fam222b, Fam110a, Ccdc32, Bcas2, Tbc1d13, Sgo2a, Pias4, Dctn6, Cnnm2, Dnaaf10, Pno1, Acyp2, Pole2, Mrpl1, Fam20b, Ttk, Taf15, Osbpl5,
Adh5, Cyp4f13, Atrn, Zfp809, Pias1, Mesd, Meak7, Txn2, Rnaset2b, Slc25a32, Phf14, Coxfa4, Dcaf13, Bltp2, Rdh12, Kat7, Srek1, Ptcd2, Mrps27, Prkci, Lrrc20, Lrpprc, Mtrex, Ermard, Dhx29,
Rpl21, Pkd2l2, Med16, Mak16, Gmppb, Fbxo48, Cops3, Ccndbp1, Zfp146, Tfb1m, Pgap2, Nup98, Eaf2, Slc44a2, Sgta, Rps27rt, Mcm3, Heatr3, Qtgal, Slc35b1, Sin3b, Rbm8a, Brap, Acad10, Aopep,
Zfp719, Slc35e1, Ndst2, Tomm40l, BC031181, Apoa2, Mrps9, Lmbr1l, Arfgap3, Mrps28, Dcaf11, Tmem161a, Sdha, Msmo1, Ccdc127, Aph1b, Zfp638, Spop, Mpv17, Cdkal1, Znfx1, Xpnpep1, Atp6v0c, Rpgrip1l, Fto,
Abhd1, Sec13, Relch, Psap, Pign, Wdpcp, Mdh1, Mcrs1, Coq7, Ccdc167, Ulk1, Fyco1, Zfp101, Prdm9, Khk, Ilf2, Elp6, Slx4ip, Mkks, Htatsf1, Clpb, Tmem14c, Psmd9, Mrpl30, Mospd3,
Mitd1, Mccc1, Fanci, Psmc3, Fam185a, Ccdc146, Abcc10, Med6, Zfp386, Mphosph9, Ap2m1, Mtrfr, Stil, Ralgapa2, Nprl2, Eapp, Cyb561d2, Cops6, Cep55, Ccdc107, Scrn3, Cirsr, Cd164, Phpt1, Pdhb,
Alg1, Psmg4, Kyat1, Vkorc1l1, Ubap1, Prpf38a, Pcyox1, Orc1, Cnot10, Zfyve19, Dnajc17, Cacybp, Oxsm, Mcm9, Marchf3, Urgcp, Tmem170, Ppat, Paics, Cr1l, Tpcn2, Tmem97, Fam120b, Cntrl, Zfp433,
Ybey, Tmem42, Rab8a, Mcm3ap, Gm32687, Dcp1a, Smg9, Oxa1l, Aamp, Mtg1, Mrps23, Mrpl45, Zfp882, Zfp141, Exosc9, Xpnpep3, St13, Serinc1, Gatad2a, Ccnt2, Bbs10, Rwdd2b, Noc3l, Ndc80, Dmap1,
Urm1, Scrn2, Polr2k, Fdxacb1, Ctbs, Cfap68, Efcab14, Zbtb41, Larp4, Bclaf1, Atp6v0e, Aspscr1, Zfp14, Snrnp200, Ankrd13a, 1810024B03Rik, Spata17, Gpatch2, Necap1, Tfpt, Prpf31, Pccb, Ankfy1, Acin1, Vmp1
